# poly-N-acetyllactosamine biosynthetic process

Organism: Canis lupus familiaris
Source: Gene Ontology annotations
Aspect: biological process
Evidence codes: IBA biological aspect of ancestor; IEA electronic annotation

The chemical reactions and pathways resulting in the formation of poly-N-acetyllactosamine, a carbohydrate composed of N-acetyllactosamine repeats (Gal-beta-1,4-GlcNAc-beta-1,3)n.

Genes annotated directly (1):
- B3GNT7 (UDP-GlcNAc:betaGal beta-1,3-N-acetylglucosaminyltransferase 7): involved in, IEA

Genes annotated directly: involved in, IBA; IEA (6):
B3GNT4 LOC111097775 B3GNT8 B3GNT9 B3GNT6 B3GNT3

Identifier: GO:0030311
Synonyms: poly-N-acetyllactosamine anabolism; poly-N-acetyllactosamine biosynthesis; poly-N-acetyllactosamine formation; poly-N-acetyllactosamine synthesis
Parent terms: is a aminoglycan biosynthetic process; is a poly-N-acetyllactosamine metabolic process
